Organism: Gallus gallus
Source: miEAA, miRBase Seed family mature

microRNAs (1):
- gga-miR-1769-5p

microRNA set: UUCAGGC
